Disease: congenital myopathy 22A
Species: Rattus norvegicus
Database: Alliance of Genome Resources disease annotations
Description: A congenital myopathy that is characterized by onset of muscle weakness in utero or soon after birth and that has material basis in homozygous or compound heterozygous mutation in the SCN4A gene on chromosome 17q23. Biallelic mutation in the SCN4A gene also causes severe fetal congenital myopathy 22B.
Identifier: DOID:0081354
Synonyms: classic congenital myopathy 22A; CMYO22A; CMYP22A
Parent terms: is a autosomal recessive disease; is a congenital myopathy
Evidence codes: IEA electronic annotation

Associated genes (1):
- Scn4a (sodium voltage-gated channel alpha subunit 4): implicated via orthology, IEA based on SCN4A (Hsa)
